# XBP1 (X-box binding protein 1)

Organism: Homo sapiens
Source: ChEA3 tissue library, osteoblast
Content: genes co-expressed with the factor in samples of this tissue

Co-expressed genes (299):
MARS1, SARS1, MTHFD2, PYCR1, YARS1, PCK2, RNF41, PYGB, ADM2, ASNS, MAGED2, PJA1, CHAC1, TARS1, ARHGEF2, GARS1, SLC1A4, CARS1, COL5A2, KCTD15, LARS1, HERPUD1, NARS1, CEBPG, PHGDH,
C17orf107, RIOX2, GPT2, ZFP69B, SLC6A9, ZNF416, TES, PGM3, ZNF561, OSBPL6, CYP2R1, LYSMD1, BGN, HARBI1, TAGLN, BMP1, SGPL1, MRPS31P4, BLTP3A, CDC42EP1, POLR3D, COG5, SRPRB, CNN3, SPARC,
PAPSS1, COL5A1, CDR2, ZNF146, MKRN2, PSAT1, SLC27A4, ACTN1, GTF2H2C_2, RAP1GDS1, TGFB1I1, MICAL2, TIMM44, MTMR2, HSPA13, PPP1R15B, AMMECR1L, BMS1P16, INHBE, TRIB3, ZSCAN9, KDM4A, SLC1A5, PHLDB2, ZNF202,
AP4B1, ZNF860, FHL3, WARS1, GALNT10, SLC7A1, ZNF239, SERPINH1, VIPAS39, METTL4, ARHGAP42, RAB23, CHSY3, SLC38A1, ZNF711, ZNF649, KPNA3, TDG, TSTD2, TMEM268, PLAC8L1, DUSP8, OGFOD1, FERMT2, VCPKMT,
MAGED4B, ATPSCKMT, ZNF18, TMEM267, EPRS1, GLI1, YIF1A, GLIPR2, ZFP69, FAN1, FAM53A, SSC4D, SRSF8, MED8, RP11-835E18.4, NIPA2, PRPS1P2, TRAM1L1, MMGT1, EDIL3, AFAP1, LINC02693, MUS81, P3H1, NCBP1,
WDR41, MCTS2, PLS3, PAQR3, ALKBH8, VPS26B, SIAH2, COPB1, DACT1, SLC3A2, C17orf100, PARVA, HRH2, TSEN15, COX10, IARS1, ZNF30, SEC24D, FKBP14, ROR1, C5orf24, ALG6, FCF1P2, FAR1, AADAT,
TRAF5, ABRAXAS2, ACTR3, KDELR2, WDR1, ALDH1L2, HSPA8P4, COG3, TTC23, MFAP3, NBN, SESN2, ZKSCAN7, SLC25A15, FBXO16, NACAD, DYNC1I2, MAP10, ASTE1, ELP1, PDLIM7, ADCK1, SHMT2, GOLT1B, HEATR3,
ZSCAN21, ATL1, SLC31A1, URB2, MCU, GNPAT, CAP1, NUDT17, SLC30A5, PCSK7, CTH, GOLPH3, TOR1B, FAM220A, POGLUT2, CDKN2B, PAWR, AGTPBP1, PITPNB, ILK, PXDN, PCDHB10, TASOR2, SLC37A3, TMX3,
SERP1, ACTR2, C21orf91, CCZ1, POLR3B, GOT1, ZNF155, FBLL1, ZSWIM3, POSTN, TUBE1, UTP14C, KCNT2, TPM1, CEP41, KMT5B, SSR1, MTHFD1L, PRR5L, KDELR3, MTMR9, NREP, UBFD1, ZNF485, TRMT13,
IFRD1, SHLD2P3, EFCAB10, MYL9, ANXA7, GOLGA2P10, AGPS, MFAP2, ACTR10, CMKLR2, CUEDC1, DESI2, PRKAB2, PKNOX2, BNIP3P17, SUMF2, WNK3, TLN1, GPX8, NT5DC2, RDX, LAMB1, AMMECR1, PPP3CB, PXK,
ITGA10, IL17D, ARF4, CREB3L1, TMED6, THBS3, MBLAC2, MSRB3, ZNF140, RHBDD1, NCOA7, XPOT, PPP1R8, ZBTB49, B3GALT6, KMT5A, CDC42SE2, ARCN1, AL022067.1, PSPH, STRAP, MSC, NMD3, RNF121, TRUB1,
ADCY10P1, RNGTT, OXCT1, GNL3LP1, MMUT, HES1, SCYL2, TTLL1, COL11A1, DDX31, SLC25A32, FIBIN, RP3-468K18.6, TBC1D10A, ARPC5, KLF6, DPY19L3, EIF2S2, VCAN, EFNB1, TAS2R14, MAGED4, TLCD4-RWDD3, ZBTB26
